Abnormal Susceptibility To Infection MP:0001793
Mus musculus, Enrichr library MGI Mammalian Phenotype Level 4 2024

Set type: genes associated with a phenotype
Resource: http://www.informatics.jax.org/

Genes (15):
- Ciita (class II transactivator)
- Ifnar1 (interferon (alpha and beta) receptor 1)
- Ifng (interferon gamma)
- Ifnlr1 (interferon lambda receptor 1)
- Il13 (interleukin 13)
- Il15 (interleukin 15)
- Il21r (interleukin 21 receptor)
- Il4 (interleukin 4)
- Il4ra (interleukin 4 receptor, alpha)
- Il5 (interleukin 5)
- Lyst (lysosomal trafficking regulator)
- Spp1 (secreted phosphoprotein 1)
- Tecpr1 (tectonin beta-propeller repeat containing 1)
- Tlr4 (toll-like receptor 4)
- Tnf (tumor necrosis factor)
